Organism: Homo sapiens
Source: DGIdb

Targets (12):
- ACE (angiotensin I converting enzyme): PharmGKB
- ADRA2C (adrenoceptor alpha 2C): PharmGKB
- ADRB1 (adrenoceptor beta 1): inhibitor; DTC, GuideToPharmacology, TEND, TTD, TdgClinicalTrial
- ADRB2 (adrenoceptor beta 2): inhibitor; GuideToPharmacology
- CYP2D6 (cytochrome P450 family 2 subfamily D member 6 (gene/pseudogene)): FDA
- LRRC15 (leucine rich repeat containing 15): PharmGKB
- OR10P1 (olfactory receptor family 10 subfamily P member 1): PharmGKB
- PPARA (peroxisome proliferator activated receptor alpha): PharmGKB
- SLC25A31 (solute carrier family 25 member 31): PharmGKB
- SLC4A1 (solute carrier family 4 member 1 (Diego blood group)): PharmGKB
- SNX9 (sorting nexin 9): PharmGKB
- ZMAT4 (zinc finger matrin-type 4): PharmGKB

Compound: METOPROLOL
